Disease: epiphyseal dysplasia, multiple, 7
Species: Homo sapiens
Database: GenCC gene-disease validity submissions
Identifier: MONDO:0054680

Genes (1):
- CANT1 (calcium activated nucleotidase 1): supportive (autosomal recessive, Orphanet) PMID:28742282
